microRNA set: GO0008210 estrogen metabolic process
Species: Homo sapiens
Database: miEAA, miRWalk GO mature

microRNAs (20):
hsa-miR-1226-3p hsa-miR-124-3p hsa-miR-125b-5p hsa-miR-155-5p hsa-miR-16-5p hsa-miR-199a-5p hsa-miR-21-5p hsa-miR-221-3p hsa-miR-26b-5p hsa-miR-27b-3p hsa-miR-32-5p hsa-miR-324-5p hsa-miR-335-5p hsa-miR-340-5p hsa-miR-484 hsa-miR-590-3p hsa-miR-631 hsa-miR-7-5p hsa-miR-769-5p hsa-miR-93-5p
